ZNF273 (zinc finger protein 273)
Homo sapiens, ChEA3 tissue library, breast

Content: genes co-expressed with the factor in samples of this tissue

Co-expressed genes (300):
TIPE1, ZNF540, RSU1P2, RFTN1P1, FAM227A, UBE2Q2P1, SHCBP1L, TEX11, LINC00933, C1orf141, PROX2, PDZD9, RP1-153P14.3, HMBOX1, IL2RA, ZKSCAN5, GJA6P, RP11-32B5.5, RP11-319C21.1, RP11-550A9.1, CST9LP1, UBE2Q2P16, AHCYP3, GRAMD4P5, RP4-635A23.4,
RBM22P13, RP11-241K18.2, RP11-136I14.3, RPL21P116, RP11-810O3.2, SNRPCP1, AC110299.5, CDY1, AC092651.1, GIMD1, IMPG2, GDAP1L1, CYP4F25P, RP11-214J9.1, RPL12P34, GABRB2, RP1-37E16.12, TMPRSS7, CTD-2017C7.3, IGHV1-14, ZNF33CP, MRPL49P1, UBQLN4P2, TBX6, CAV2,
AC013470.6, RP11-256K7.1, WASHC2FP, REC8, RP6-43L17.1, RP11-346E8.1, AC007238.1, RP11-144G6.13, GAPDHP75, RP11-192M23.1, COX7A2P2, SHISAL2B, AC098828.3, RP11-713H12.1, TSACC, HMGB1P20, CTD-2290C23.1, KRTAP24-1, PLEKHM3, EEPD1, MRPS31P5, BTN3A1, OR4E1, CTD-2542C24.2, ZNF649,
GNL3, DRC5, TFAMP2, ZNF652P1, USP47, AL031664.1, VPS28, DNAJB7, SLC8B1, RPL21P13, RPL23AP19, MRGPRX1, CLUHP11, RP11-696L21.2, DBF4B, RPL34P34, AC125232.1, RPL7AP58, FAM221A, PLA2G7, GUSBP5, AC004938.5, RP1L1, ICAM3, RP11-242C24.2,
RP11-328C8.2, CYP3A43, CTD-3018O17.6, AC006499.2, RPL3P10, MRLN, WBP2NL, RP11-144L1.8, POC1B, AC019129.1, RPL3P13, RP11-166B14.1, NDUFAF1, RP11-771F20.1, ZNF678, GMEB1, RP11-90O23.1, RPL31P28, TENT5C, RPL7AP11, PABPC1P5, ZNF680P1, RPL7AP4, HSP90AA2P, TMEM150B,
RP11-820K3.3, SERPINE3, GRID1, EEF1B2P1, FCRL3, RPS2P44, GAPDHP28, RPL29P25, DPRXP1, C12orf60, CFAP97D1, RP11-959F10.5, TEFM, UCP3, SRL, SEPTIN7P7, RPL3P8, AP006285.1, AP006285.2, RPL3P3, FBXO40, RP4-701O16.5, TCEANC, MTPAP, RP11-475E11.2,
FSCN1P1, RP6-22P16.1, RP3-453I5.2, RPL9P3, TBCK, IGLL3P, RP11-428L21.2, CABP4, WNT9B, ZNF726, HSPE1P10, ZNF596, ZNF891, AC007679.1, CSRNP1, OTUD6A, ZCCHC2, KIF19, RPL3P12, LYN, SUMO2P20, RP11-77K12.7, TERB1, KRT32, RPL7AP30,
AP4S1, LRRC49, LRRC57, CATSPER2, PAPOLG, LRRC2, PABPC1P3, RP11-346D6.4, GIMAP1, ST8SIA5, LMNTD1, HAMP, AMYP1, ZNF724, RP11-288H12.3, IDSP1, UNC13C, RPL7AP14, TSPAN19, ZKSCAN7, ZNF620, CH17-60O17.11, IGHVII-44-2D, NDUFB4P11, RPL36AP51,
ZNF321P, TSSK3, RP11-124D2.7, ZBTB8B, BCL2L15, TSSC2, AC004129.9, ADAM3A, NLRC3, RPL7AP71, AL354828.2, KBTBD12, PABPC1P7, CD160, RGS13, CTA-215D11.4, FUT2BP, PCDH11Y, RP11-45H22.1, ODAD4, CTC-281F24.3, RPL7AP26, PABIR3, ZNF483, DACT3,
RP11-115L11.1, ZNF781, SEPTIN7P6, RPL9P32, PKD2L2, BATF, FGFR1OP2P1, TLR3, RP11-551L14.4, ZNF782, TFEB, CTD-2158P22.1, TRPM1, RPS2P24, TMEM170A, RP3-486D24.1, RP11-209M4.1, RP11-307A17.2, KCNN3, HSFY1, TAS2R4, FUT1, DNAJC5B, MYL10, UBE2Q2P2,
ZNF728, LRRC10, BTNL8, GPX6, RPS2P35, POTEH, SRSF12, RP11-347H15.2, ZNF567, RORA, ASB11, SLC2A5, AC016712.1, MTCO3P21, RP11-208P4.1, TWF2, SYDE2, RP11-339B9.1, IGHVII-23-1, DHODH, HSPD1P2, TNIP3, RP11-1348G14.1, SLC68A1, TMEM266,
PRSS40A, FAM153A, GS1-393G12.13, SLC6A20, ACTR3BP2, AC025335.1, CA5B, ZNF791, RP5-1198O20.5, RP11-44D5.1, HYKK, PRND, ELOCP33, STARD6, AC004158.1, TSC22D2, GRM1, SLC26A8, DUSP19, PABPC1P4, RASGRP3, RP11-16L9.1, ORC2, ENPP6, RP11-58E21.1
